Parvovirus NIH-CQV putative replication associated protein (gene: rep)
Homo sapiens, Enrichr library Virus-Host PPI P-HIPSTer 2020

Set type: human proteins that interact, or are predicted to interact, with a virus or viral protein
Resource: http://phipster.org/

Genes (43):
- PCNA (proliferating cell nuclear antigen)
- VCP (valosin containing protein)
- SUMO1 (small ubiquitin like modifier 1)
- STAT3 (signal transducer and activator of transcription 3)
- GRB2 (growth factor receptor bound protein 2)
- TAP2 (transporter 2, ATP binding cassette subfamily B member)
- YWHAZ (tyrosine 3-monooxygenase/tryptophan 5-monooxygenase activation protein zeta)
- RAD23B (RAD23 nucleotide excision repair protein B)
- PSMC2 (proteasome 26S subunit, ATPase 2)
- ATM (ATM serine/threonine kinase)
- SQSTM1 (sequestosome 1)
- UBC (ubiquitin C)
- TARS1 (threonyl-tRNA synthetase 1)
- PFAS (phosphoribosylformylglycinamidine synthase)
- STAT1 (signal transducer and activator of transcription 1)
- BRCA1 (BRCA1 DNA repair associated)
- B2M (beta-2-microglobulin)
- YWHAE (tyrosine 3-monooxygenase/tryptophan 5-monooxygenase activation protein epsilon)
- PSMC4 (proteasome 26S subunit, ATPase 4)
- TERF1 (telomeric repeat binding factor 1)
- TK1 (thymidine kinase 1)
- APP (amyloid beta precursor protein)
- SFN (stratifin)
- NPM1 (nucleophosmin 1)
- FN1 (fibronectin 1)
- PSMC1 (proteasome 26S subunit, ATPase 1)
- SRC (SRC proto-oncogene, non-receptor tyrosine kinase)
- LILRB1 (leukocyte immunoglobulin like receptor B1)
- MSN (moesin)
- EP300 (EP300 lysine acetyltransferase)
- SUMO2 (small ubiquitin like modifier 2)
- YME1L1 (YME1 like 1 ATPase)
- UBD (ubiquitin like modifier D)
- ELAVL1 (ELAV like RNA binding protein 1)
- CSNK2A1 (casein kinase 2 alpha 1)
- TERF2 (telomeric repeat binding factor 2)
- ARHGEF4 (Rho guanine nucleotide exchange factor 4)
- YWHAB (tyrosine 3-monooxygenase/tryptophan 5-monooxygenase activation protein beta)
- PSMC3 (proteasome 26S subunit, ATPase 3)
- EZR (ezrin)
- YWHAG (tyrosine 3-monooxygenase/tryptophan 5-monooxygenase activation protein gamma)
- YWHAQ (tyrosine 3-monooxygenase/tryptophan 5-monooxygenase activation protein theta)
- YWHAH (tyrosine 3-monooxygenase/tryptophan 5-monooxygenase activation protein eta)
